GOMF_VITAMIN_BINDING
Mus musculus, MSigDB 2026.2.Mm, GO molecular function

vitamin binding

Exact source: GO:0019842

Members (131):
- Alas1 (aminolevulinic acid synthase 1)
- P4ha1 (procollagen-proline, 2-oxoglutarate 4-dioxygenase (proline 4-hydroxylase), alpha 1 polypeptide)
- Sptlc2 (serine palmitoyltransferase, long chain base subunit 2)
- Mmab (methylmalonic aciduria (cobalamin deficiency) cblB type homolog (human))
- P4ha2 (procollagen-proline, 2-oxoglutarate 4-dioxygenase (proline 4-hydroxylase), alpha II polypeptide)
- Mtarc2 (mitochondrial amidoxime reducing component 2)
- Dhtkd1 (dehydrogenase E1 and transketolase domain containing 1)
- Ogdh (oxoglutarate (alpha-ketoglutarate) dehydrogenase (lipoamide))
- Gnmt (glycine N-methyltransferase)
- Ddc (dopa decarboxylase)
- Pnpo (pyridoxine 5'-phosphate oxidase)
- Mthfsl (5, 10-methenyltetrahydrofolate synthetase-like)
- Slc19a1 (solute carrier family 19 (folate transporter), member 1)
- Sardh (sarcosine dehydrogenase)
- Tktl1 (transketolase-like 1)
- Rbp4 (retinol binding protein 4, plasma)
- Csad (cysteine sulfinic acid decarboxylase)
- Dhfr (dihydrofolate reductase)
- Rbp2 (retinol binding protein 2, cellular)
- Kyat1 (kynurenine aminotransferase 1)
- Pank3 (pantothenate kinase 3)
- Cisd1 (CDGSH iron sulfur domain 1)
- Npc1l1 (NPC1 like intracellular cholesterol transporter 1)
- Mmut (methylmalonyl-Coenzyme A mutase)
- Got1l1 (glutamic-oxaloacetic transaminase 1-like 1)
- Hdc (histidine decarboxylase)
- Egln1 (egl-9 family hypoxia-inducible factor 1)
- Pdxdc1 (pyridoxal-dependent decarboxylase domain containing 1)
- Rlbp1 (retinaldehyde binding protein 1)
- Sdsl (serine dehydratase-like)
- Egln2 (egl-9 family hypoxia-inducible factor 2)
- Tpk1 (thiamine pyrophosphokinase)
- Kyat3 (kynurenine aminotransferase 3)
- Gad1 (glutamate decarboxylase 1)
- Abat (4-aminobutyrate aminotransferase)
- Oat (ornithine aminotransferase)
- Mtarc1 (mitochondrial amidoxime reducing component 1)
- Hacl1 (2-hydroxyacyl-CoA lyase 1)
- Pygm (muscle glycogen phosphorylase)
- Ogfod3 (2-oxoglutarate and iron-dependent oxygenase domain containing 3)
- Tktl2 (transketolase-like 2)
- Opn4 (opsin 4 (melanopsin))
- Cth (cystathionine gamma lyase)
- P4ha3 (procollagen-proline, 2-oxoglutarate 4-dioxygenase (proline 4-hydroxylase), alpha polypeptide III)
- Phykpl (5-phosphohydroxy-L-lysine phospholyase)
- Aldh1a2 (aldehyde dehydrogenase family 1, subfamily A2)
- Adh7 (alcohol dehydrogenase 7 (class IV), mu or sigma polypeptide)
- Ogfod2 (2-oxoglutarate and iron-dependent oxygenase domain containing 2)
- P3h1 (prolyl 3-hydroxylase 1)
- Uros (uroporphyrinogen III synthase)
- Scly (selenocysteine lyase)
- Sptlc3 (serine palmitoyltransferase, long chain base subunit 3)
- Hlcs (holocarboxylase synthetase (biotin- [propriony-Coenzyme A-carboxylase (ATP-hydrolysing)] ligase))
- Acacb (acetyl-Coenzyme A carboxylase beta)
- Ggcx (gamma-glutamyl carboxylase)
- Opn3 (opsin 3)
- P3h3 (prolyl 3-hydroxylase 3)
- Pcx (pyruvate carboxylase)
- Gpt2 (glutamic pyruvate transaminase (alanine aminotransferase) 2)
- Sptlc1 (serine palmitoyltransferase, long chain base subunit 1)
- Tkt (transketolase)
- Folr2 (folate receptor beta)
- Alas2 (aminolevulinic acid synthase 2, erythroid)
- Mtr (5-methyltetrahydrofolate-homocysteine methyltransferase)
- Cblif (cobalamin binding intrinsic factor)
- Plod3 (procollagen-lysine, 2-oxoglutarate 5-dioxygenase 3)
- Rbp3 (retinol binding protein 3, interstitial)
- Alb (albumin)
- Ttpa (tocopherol (alpha) transfer protein)
- Afm (afamin)
- Cyp2r1 (cytochrome P450, family 2, subfamily r, polypeptide 1)
- Tyms (thymidylate synthase)
- Ogfod1 (2-oxoglutarate and iron-dependent oxygenase domain containing 1)
- Thnsl2 (threonine synthase-like 2 (bacterial))
- Adh4 (alcohol dehydrogenase 4 (class II), pi polypeptide)
- Sgpl1 (sphingosine phosphate lyase 1)
- Shmt1 (serine hydroxymethyltransferase 1 (soluble))
- P4htm (prolyl 4-hydroxylase, transmembrane (endoplasmic reticulum))
- Srr (serine racemase)
- Akr1b10 (aldo-keto reductase family 1, member B10)
- Rho (rhodopsin)
- Folr1 (folate receptor alpha)
- Fasn (fatty acid synthase)
- Ogdhl (oxoglutarate dehydrogenase-like)
- Akr1b8 (aldo-keto reductase family 1, member B8)
- Accs (1-aminocyclopropane-1-carboxylate synthase (inactive))
- Got1 (glutamic-oxaloacetic transaminase 1, soluble)
- Pygl (liver glycogen phosphorylase)
- Plpbp (pyridoxal phosphate binding protein)
- Got2 (glutamatic-oxaloacetic transaminase 2, mitochondrial)
- Accsl (1-aminocyclopropane-1-carboxylate synthase (inactive)-like)
- Rbp1 (retinol binding protein 1, cellular)
- Gadl1 (glutamate decarboxylase-like 1)
- Mocos (molybdenum cofactor sulfurase)
- Egln3 (egl-9 family hypoxia-inducible factor 3)
- Gc (vitamin D binding protein)
- Abca4 (ATP-binding cassette, sub-family A member 4)
- Plod1 (procollagen-lysine, 2-oxoglutarate 5-dioxygenase 1)
- Cd320 (CD320 antigen)
- Opn5 (opsin 5)
- Comp (cartilage oligomeric matrix protein)
- Tcn2 (transcobalamin 2)
- Nfs1 (nitrogen fixation gene 1 (S. cerevisiae))
- Agxt (alanine-glyoxylate aminotransferase)
- Mthfs (5, 10-methenyltetrahydrofolate synthetase)
- Plod2 (procollagen lysine, 2-oxoglutarate 5-dioxygenase 2)
- Acaca (acetyl-Coenzyme A carboxylase alpha)
- Tat (tyrosine aminotransferase)
- Psat1 (phosphoserine aminotransferase 1)
- Cbs (cystathionine beta-synthase)
- Etnppl (ethanolamine phosphate phospholyase)
- Pygb (brain glycogen phosphorylase)
- Gldc (glycine decarboxylase)
- Phyh (phytanoyl-CoA hydroxylase)
- Pdxk (pyridoxal (pyridoxine, vitamin B6) kinase)
- Ilvbl
- P3h2 (prolyl 3-hydroxylase 2)
- Shmt2 (serine hydroxymethyltransferase 2 (mitochondrial))
- Vdr (vitamin D (1,25-dihydroxyvitamin D3) receptor)
- Sds (serine dehydratase)
- Kynu (kynureninase)
- Aadat (aminoadipate aminotransferase)
- Cyp2w1 (cytochrome P450, family 2, subfamily w, polypeptide 1)
- Gpt (glutamic pyruvic transaminase, soluble)
- Gad2 (glutamic acid decarboxylase 2)
- Dmgdh (dimethylglycine dehydrogenase precursor)
- Agxt2 (alanine-glyoxylate aminotransferase 2)
- Ftcd (formiminotransferase cyclodeaminase)
- Gcat (glycine C-acetyltransferase (2-amino-3-ketobutyrate-coenzyme A ligase))
- Rgr (retinal G protein coupled receptor)
- Lrat (lecithin-retinol acyltransferase (phosphatidylcholine-retinol-O-acyltransferase))
